Organism: Homo sapiens
Source: MSigDB 2026.2.Hs, Reactome pathways

Members (68):
A2M, C1QBP, F12, H2AB1, H2AC14, H2AC18, H2AC19, H2AC20, H2AC4, H2AC6, H2AC7, H2AC8, H2AX, H2AZ1, H2BC1, H2BC10, H2BC11, H2BC12, H2BC12L, H2BC13, H2BC14, H2BC15, H2BC17, H2BC21, H2BC26,
H2BC3, H2BC4, H2BC5, H2BC6, H2BC7, H2BC8, H2BC9, H3-3A, H3-3B, H3C1, H3C10, H3C11, H3C12, H3C13, H3C14, H3C15, H3C2, H3C3, H3C4, H3C6, H3C7, H3C8, H4C1, H4C11, H4C12,
H4C13, H4C14, H4C15, H4C16, H4C2, H4C3, H4C4, H4C5, H4C6, H4C8, H4C9, HRG, KLKB1, KNG1, KRT1, PLAUR, PRCP, SERPING1

Set: REACTOME_FXIIA_ACTIVATES_PLASMA_KALLIKREIN_KININ_SYSTEM
FXIIa activates plasma kallikrein-kinin system
Exact source: R-HSA-9970672
